Disease: Schmid metaphyseal chondrodysplasia
Species: Homo sapiens
Database: Rat Genome Database disease ontology annotations
Description: A metaphyseal dysplasia that results in dwarfism and bowed legs.
Identifier: DOID:0080021
Synonyms: COL10A1-RELATED CONDITION; COL10A1-RELATED DISORDERS; dwarfism, Schmid metaphyseal chondrodysplasia; Japanese type spondylometaphyseal dysplasia; MCDS; METAPHYSEAL CHONDRODYSPLASIA, SCHMID TYPE
Parent terms: is a metaphyseal dysplasia; is a Metaphyseal Chondrodysplasia
Evidence codes: EXP inferred from experiment; IAGP association of genotype and phenotype; ISS sequence or structural similarity

Genes annotated directly (1):
- COL10A1 (collagen type X alpha 1 chain): EXP from CTD PMID:19035365; IAGP from OMIM; ISS from MouseDO
